Organism: Homo sapiens
Source: Enrichr library Rare Diseases AutoRIF ARCHS4 Predictions
Set type: genes associated with a disease
Resource: https://amp.pharm.mssm.edu/geneshot/

Genes (200):
ABL1, AC013461.1, ACO2, ACTN2, ADCY5, ADCY6, ADPRHL1, ALDH4A1, ALPK2, ALPK3, AMOTL1, ANKRD1, ANKRD52, AP3D1, ARHGAP35, ARHGEF17, ATP2A2, BAG6, BCAR1, BOK, BSG, CARM1, CASQ2, CDC42BPB, CDK16,
CGNL1, CHPF, CKMT2, CLIC4, CLUH, CMYA5, CNOT12, COL18A1, CORO6, CSRP3, CTNNA1, CTNNA3, DAB2IP, DAG1, DDB1, DES, DLST, DVL3, EIF4G1, EPHB4, ERF, FABP3, FBXL19, FERMT2, FHL2,
FHOD3, FKBP10, FYCO1, GANAB, GCN1, GOT1, GPC1, GTF3C1, GYS1, HCFC1, HDLBP, HHATL, HRC, HSPB6, HSPB7, HSPB8, HUWE1, ICMT, ILF3, INPP5A, INPPL1, INTS1, IPO7, ITGA7, JPH2,
KANK2, KHSRP, KIF13A, KIF1C, KIRREL1, LAMA2, LAMB1, LAMB2, LAMC1, LARP1, LDB3, LDHD, LIMS2, LMNB2, LMOD2, LRP5, LZTS2, MAP4, MAST2, MB, MEGF8, MFGE8, MFN2, MLEC, MMP15,
MPRIP, MTOR, MYBPC3, MYH7, MYL3, MYL4, MYL7, MYL9, MYO1C, MYOCD, MYOM1, MYOM2, MYOM3, MYOZ2, MYZAP, NACC1, NCOR2, NDST1, NEBL, NFE2L1, NID1, NKX2-5, NMRK2, NOMO1, NOP9,
NPY6RP, OBSCN, OBSL1, OGDH, PACSIN3, PALLD, PALM2AKAP2, PDLIM5, PGM1, PKDCC, PKP2, PLN, POPDC2, PPP1R12B, PRKACA, PRPF8, PRRC2A, PTBP1, PTK7, PTPN11, RAD23B, RBM24, RBPMS2, RP11-415I12.2, RYR2,
SCAF1, SCN5A, SELENON, SERPINH1, SLC12A4, SLC25A4, SLC39A14, SLC41A1, SLC4A2, SLC4A3, SMG5, SMPX, SMYD1, SNTA1, SORBS1, SPEG, SPHKAP, SPTBN1, SRL, STRN4, STYXL2, SVIL, SYNPO, SYNPO2L, TAOK2,
TCAP, TEAD1, TEAD2, TEAD3, TEAD4, TECRL, TJP1, TNNC1, TNNI3, TNNT2, TNS2, TOM1L2, TRIM28, TSPAN9, TTN, UBFD1, UBR4, UNC45B, USP13, VCL, WWC2, XIRP1, YAP1, ZBTB47, ZC3H7B

Gene set: Ebstein's anomaly
